Organism: Homo sapiens
Source: Gene Ontology annotations
Aspect: biological process
Evidence codes: IBA biological aspect of ancestor; IDA direct assay; IEA electronic annotation; IGI genetic interaction; ISS sequence or structural similarity; NAS non-traceable author statement; TAS traceable author statement

Genes annotated directly (22):
- AMOT (angiomotin): acts upstream of or within, IGI with YAP1 PMID:21205866 | involved in, IBA
- AMOTL1 (angiomotin like 1): involved in, IBA
- AMOTL2 (angiomotin like 2): involved in, IBA
- DCHS1 (dachsous cadherin-related 1): involved in, ISS; IEA
- FAT4 (FAT atypical cadherin 4): involved in, ISS
- LATS1 (large tumor suppressor kinase 1): involved in, IDA PMID:20412773; IDA PMID:35429439; TAS; IBA; 1 more
- LATS2 (large tumor suppressor kinase 2): involved in, IDA (part of negative regulation of cell growth involved in contact inhibition) PMID:17974916; IDA PMID:20412773; IDA PMID:35429439; TAS; 2 more
- MOB1A (MOB kinase activator 1A): involved in, IDA PMID:18328708; IDA PMID:19739119; IBA
- MOB1B (MOB kinase activator 1B): involved in, IDA PMID:18328708; IDA PMID:19739119; IBA
- NF2 (NF2, moesin-ezrin-radixin like (MERLIN) tumor suppressor): involved in, IDA PMID:17974916
- SAV1 (salvador family WW domain containing protein 1): involved in, IDA PMID:35429439; IEA; ISS; IBA
- STK3 (serine/threonine kinase 3): involved in, IDA PMID:15688006; TAS PMID:19484742; IDA PMID:20412773; IDA PMID:29063833; 4 more
- STK4 (serine/threonine kinase 4): involved in, TAS PMID:19484742; IDA PMID:20412773; IDA PMID:35429439; TAS; 2 more
- TEAD1 (TEA domain transcription factor 1): involved in, IDA PMID:18579750; IDA PMID:19324877; NAS PMID:21808241; IEA; 1 more
- TEAD2 (TEA domain transcription factor 2): involved in, IDA PMID:18579750; IDA PMID:19324877; IEA; IBA
- TEAD3 (TEA domain transcription factor 3): involved in, IDA PMID:18579750; IDA PMID:19324877; IEA; IBA
- TEAD4 (TEA domain transcription factor 4): involved in, IDA PMID:18579750; IDA PMID:19324877; IEA; IBA
- WWC1 (WW and C2 domain containing 1): involved in, IDA PMID:35429439; IEA
- WWC2 (WW and C2 domain containing 2): involved in, IDA PMID:35429439; IEA
- WWC3 (WWC family member 3): involved in, IDA PMID:35429439; IEA
- WWTR1 (WW domain containing transcription regulator 1): involved in, IDA PMID:18227151; IDA PMID:20412773; IDA PMID:35429439; IBA
- YAP1 (Yes1 associated transcriptional regulator): involved in, IDA (part of positive regulation of cell growth) PMID:17974916; TAS PMID:18158288; NAS PMID:21808241; IDA PMID:35429439; 2 more

Complexes and other annotated entities (1):
- YAP1-TEAD1 transcription factor complex: involved in, NAS PMID:21808241

GO term: hippo signaling
An intracellular signaling cascade that starts with the activation of hippo (STK4/MST1 and STK3/MST2 in mammals and hpo kinase in Drosophila). Hippo then phosphorylates LATS1/2, which in turn phosphoylates the transcriptional co-activator YAP1 (yki in Drosophila), leading to its cytosolic retention and/or degradation.
Identifier: GO:0035329
Synonyms: hippo signal transduction; hippo signaling pathway
Parent terms: is a intracellular signal transduction
